Organism: Rattus norvegicus
Source: Rat Genome Database disease ontology annotations
Evidence codes: IEP expression pattern

Genes annotated directly (1):
- Ctsl (cathepsin L): IEP PMID:15694131

Further genes annotated to more specific terms (3):
Ttr, Postn, Comp

Disease: Sprains and Strains
A collective term for muscle and ligament injuries without dislocation or fracture. A sprain is a joint injury in which some of the fibers of a supporting ligament are ruptured but the continuity of the ligament remains intact. A strain is an overstretching or overexertion of some part of the musculature.
Identifier: DOID:9000934
Synonyms: Sprain; sprains; Strain; strains
Parent terms: is a Wounds and Injuries
Child terms with annotated genes: Cumulative Trauma Disorders (3)
